hemangioblastoma
Xenopus tropicalis, Alliance of Genome Resources disease annotations

A benign tumor of the nervous system that may occur sporadically or in association with VON HIPPEL-LINDAU DISEASE. It accounts for approximately 2% of intracranial tumors, arising most frequently in the cerebellar hemispheres and vermis. Histologically, the tumors are composed of multiple capillary and sinusoidal channels lined with endothelial cells and clusters of lipid-laden pseudoxanthoma cells. Usually solitary, these tumors can be multiple and may also occur in the brain stem, spinal cord, retina, and supratentorial compartment. Cerebellar hemangioblastomas usually present in the third decade with INTRACRANIAL HYPERTENSION, and ataxia. (From DeVita et al., Cancer: Principles and Practice of Oncology, 5th ed, pp2071-2)

Identifier: DOID:5241
Synonyms: capillary hemangioblastoma; hemangioblastomas; Multiple Hemangioblastoma; multiple hemangioblastomas
Parent terms: is a hemangioma; is a capillary hemangioma
Child terms with annotated genes: von Hippel-Lindau disease (12)
Evidence codes: IEA electronic annotation

Associated genes (4):
- cxcr4 (C-X-C motif chemokine receptor 4): marker via orthology, IEA based on CXCR4 (Hsa)
- dll4 (delta-like 4): marker via orthology, IEA based on DLL4 (Hsa)
- hey1 (hes related family bHLH transcription factor with YRPW motif 1): marker via orthology, IEA based on HEY1 (Hsa)
- notch4 (notch 4): marker via orthology, IEA based on NOTCH4 (Hsa)

Further genes annotated to more specific terms (12):
slc18a1.8, slc18a1.3, vhl, slc18a1.7, LOC100491214, slc18a1.5, slc18a1, LOC100489735, slc18a1.4, hif1a, epas1, ccnd1
